# Brain - Cerebellum Male 60-69

Organism: Homo sapiens
Source: Enrichr library GTEx Tissues V8 2023
Set type: genes expressed above or below average in a tissue or tissue sample
Resource: https://gtexportal.org/home/

Up-regulated or higher (100):
ABCG4, ACAP3, ADAM11, ALS2, ARHGEF33, BARHL1, BARHL2, BRICD5, CACNA1A, CACNA1G, CAMKK2, CARMIL3, CBLN1, CCDC175, CDH15, CDH22, CELSR3, CKMT1B, CNPY1, DAB2IP, DISP2, EN2, FAM131C, FAT2, FGF17,
FGF3, GABRD, GALNT9, GNG13, GOLGA7B, GRID2IP, GRIN2C, GRM4, IGLON5, KCNAB3, KCNC1, KCNK9, LCN8, LHX1, MAST1, MCF2L, MDGA1, MEGF11, MMP24, MTCL1, MTCL2, MYT1, NBPF20, NEUROD2, NRXN2,
OTX2, PAX6, PKD1, PLEKHD1, PLK5, PPFIA4, PRR35, PRRT2, PRSS51, PTH2, PVALB, RAB26, RAB37, RBFOX3, RGS11, RNF112, SBK1, SCRT2, SHF, SHISA8, SKOR1, SLC1A6, SLC22A31, SLC35F4, SLC6A7,
SRGAP2, SRRM3, SRRM4, ST8SIA5, STRC, TFAP2E, TLE2, TLX3, TMC2, TMEM132E, TMEM145, TMEM178A, TMEM266, TNFRSF25, TRIM67, TRIM9, UNCX, VSX1, WSCD2, XKR7, ZFYVE28, ZIC2, ZIC3, ZIC5, ZNF382
